Organism: Homo sapiens
Source: MSigDB 2026.2.Hs, GO biological process

Members (5):
- KISS1 (KiSS-1 metastasis suppressor)
- TACR3 (tachykinin receptor 3)
- TACR2 (tachykinin receptor 2)
- OPRK1 (opioid receptor kappa 1)
- LEP (leptin)

Gene list: GOBP_REGULATION_OF_LUTEINIZING_HORMONE_SECRETION
regulation of luteinizing hormone secretion
Exact source: GO:0033684
